# FOXN1

Organism: Homo sapiens
Source: miEAA, miRTarBase mature

microRNAs (2):
hsa-miR-18b-5p, hsa-miR-518b
